Organism: Homo sapiens
Source: miEAA, NPInter mature

microRNAs (2):
- hsa-miR-487b-3p
- hsa-miR-219a-5p

microRNA set: TTC12
